mandibular prognathia
Homo sapiens, Harmonizome dataset HPO Gene-Disease Associations

Abnormal prominence of the chin related to increased length of the mandible. (Human Phenotype Ontology, HP_0000303)

Link: http://compbio.charite.de/hpoweb/showterm?id=HP:0000303
Set type: phenotype
Association: gene-phenotype associations by mapping disease genes to disease phenotypes
Measurement: association by data aggregation

Genes (97):
- ACAN (aggrecan)
- AGA (aspartylglucosaminidase)
- AGPAT2 (1-acylglycerol-3-phosphate O-acyltransferase 2)
- AIP (AHR interacting HSP90 co-chaperone)
- ANKH (ANKH inorganic pyrophosphate transport regulator)
- ANTXR1 (ANTXR cell adhesion molecule 1)
- AP1S2 (adaptor related protein complex 1 subunit sigma 2)
- AP4M1 (adaptor related protein complex 4 subunit mu 1)
- ATP10A (ATPase phospholipid transporting 10A (putative))
- BSCL2 (BSCL2 lipid droplet biogenesis associated, seipin)
- CA2 (carbonic anhydrase 2)
- CAV1 (caveolin 1)
- CDKL5 (cyclin dependent kinase like 5)
- CHRNB1 (cholinergic receptor nicotinic beta 1 subunit)
- CHRNE (cholinergic receptor nicotinic epsilon subunit)
- CUL7 (cullin 7)
- CYFIP1 (cytoplasmic FMR1 interacting protein 1)
- DEAF1 (DEAF1 transcription factor)
- DYM (dymeclin)
- EHMT1 (euchromatic histone lysine methyltransferase 1)
- ERCC6 (ERCC excision repair 6, chromatin remodeling factor)
- ERCC8 (ERCC excision repair 8, CSA ubiquitin ligase complex subunit)
- EZH2 (enhancer of zeste 2 polycomb repressive complex 2 subunit)
- FAM20C (FAM20C golgi associated secretory pathway kinase)
- FGFR1 (fibroblast growth factor receptor 1)
- FGFR2 (fibroblast growth factor receptor 2)
- FLII (FLII actin remodeling protein)
- FMR1 (fragile X messenger ribonucleoprotein 1)
- FOS (Fos proto-oncogene, AP-1 transcription factor subunit)
- FOXG1 (forkhead box G1)
- GALNS (galactosamine (N-acetyl)-6-sulfatase)
- GJA1 (gap junction protein alpha 1)
- GLB1 (galactosidase beta 1)
- GNAS (GNAS complex locus)
- GNPTAB (N-acetylglucosamine-1-phosphate transferase subunits alpha and beta)
- GORAB (golgin, RAB6 interacting)
- GPC3 (glypican 3)
- GPC4 (glypican 4)
- HDAC8 (histone deacetylase 8)
- HERC2 (HECT and RLD domain containing E3 ubiquitin protein ligase 2)
- HNF1B (HNF1 homeobox B)
- IDUA (alpha-L-iduronidase)
- IL1RAPL1 (interleukin 1 receptor accessory protein like 1)
- INSR (insulin receptor)
- KCTD1 (potassium channel tetramerization domain containing 1)
- KDM5C (lysine demethylase 5C)
- KIF11 (kinesin family member 11)
- KPTN (kaptin, actin binding protein)
- LRP4 (LDL receptor related protein 4)
- LRP5 (LDL receptor related protein 5)
- MAN2B1 (mannosidase alpha class 2B member 1)
- MECP2 (methyl-CpG binding protein 2)
- MUSK (muscle associated receptor tyrosine kinase)
- MYH3 (myosin heavy chain 3)
- MYH8 (myosin heavy chain 8)
- NFIX (nuclear factor I X)
- NHS (NHS actin remodeling regulator)
- NSD1 (nuclear receptor binding SET domain protein 1)
- OCA2 (OCA2 melanosomal transmembrane protein)
- OCRL (OCRL inositol polyphosphate-5-phosphatase)
- OPHN1 (oligophrenin 1)
- PAX3 (paired box 3)
- PDE4D (phosphodiesterase 4D)
- PIGV (phosphatidylinositol glycan anchor biosynthesis class V)
- POC1A (POC1 centriolar protein A)
- PQBP1 (polyglutamine binding protein 1)
- PRKAR1A (protein kinase cAMP-dependent type I regulatory subunit alpha)
- PTCH1 (patched 1)
- PTCH2 (patched 2)
- PTDSS1 (phosphatidylserine synthase 1)
- PTEN (phosphatase and tensin homolog)
- PTH1R (parathyroid hormone 1 receptor)
- PTPN11 (protein tyrosine phosphatase non-receptor type 11)
- PYCR1 (pyrroline-5-carboxylate reductase 1)
- RAF1 (Raf-1 proto-oncogene, serine/threonine kinase)
- RAI1 (retinoic acid induced 1)
- RAPSN (receptor associated protein of the synapse)
- RECQL4 (RecQ like helicase 4)
- RPS6KA3 (ribosomal protein S6 kinase A3)
- SH3PXD2B (SH3 and PX domains 2B)
- SLC6A8 (solute carrier family 6 member 8)
- SLC9A6 (solute carrier family 9 member A6)
- SMAD4 (SMAD family member 4)
- SMS (spermine synthase)
- SNRPN (small nuclear ribonucleoprotein polypeptide N)
- SNX3 (sorting nexin 3)
- SOST (sclerostin)
- SUFU (SUFU negative regulator of hedgehog signaling)
- TAFAZZIN (tafazzin, phospholipid-lysophospholipid transacylase)
- TBC1D7 (TBC1 domain family member 7)
- TGFB1 (transforming growth factor beta 1)
- TNFSF11 (TNF superfamily member 11)
- TNNI2 (troponin I2, fast skeletal type)
- TNNT3 (troponin T3, fast skeletal type)
- TPM2 (tropomyosin 2)
- UBE3A (ubiquitin protein ligase E3A)
- UPF3B (UPF3B regulator of nonsense mediated mRNA decay)
